# Enhanced Autophagy MP:0030941

Organism: Mus musculus
Source: Enrichr library MGI Mammalian Phenotype Level 4 2024
Set type: genes associated with a phenotype
Resource: http://www.informatics.jax.org/

Genes (9):
- Cisd2 (CDGSH iron sulfur domain 2)
- Cilk1 (ciliogenesis associated kinase 1)
- Cdnf (cerebral dopamine neurotrophic factor)
- Bbs4 (Bardet-Biedl syndrome 4)
- Cntnap4 (contactin associated protein-like 4)
- Tubgcp4 (tubulin, gamma complex component 4)
- Lhx8 (LIM homeobox protein 8)
- Clcn7 (chloride channel, voltage-sensitive 7)
- Psap (prosaposin)
